GO term: activation of meiosis involved in egg activation
Species: Rattus norvegicus
Database: Gene Ontology annotations
Description: Any process that starts the inactive process of meiosis in an egg after the egg has been fertilized or physiologically activated. Eggs generally arrest in meiosis and complete the process after activation.
Identifier: GO:0060466
Synonyms: resumption of meiosis involved in egg activation
Parent terms: is a activation of meiosis; part of egg activation
Aspect: biological process
Evidence codes: IEA electronic annotation; ISO sequence orthology; ISS sequence or structural similarity

Genes annotated directly (3):
- Camk2b (calcium/calmodulin-dependent protein kinase II beta): acts upstream of or within, ISO
- Npr2 (natriuretic peptide receptor 2): involved in, ISO
- Plcb1 (phospholipase C beta 1): involved in, ISS; IEA; ISO
